Organism: Homo sapiens
Source: ChEA3 tissue library, circulatory
Content: genes co-expressed with the factor in samples of this tissue

Co-expressed genes (300):
GPR150 DNER OXGR1 TMEM171 FAM163B AC073621.2 AC005682.6 AL022344.2 DEFB123 OR7E121P SERTM2 IGLVI-38 CTSLP4 BAGE5 KRT17P3 TFPI2 OR5B2 NMNAT2 CTSLP1 BAIAP2L2 IVL SNCB SUPT20HL1 KRT79 TGM3
MEAK7 OR5B21 TSGA10IP OTOS PAQR9 KRTAP2-3 ANXA10 SLC6A15 RP11-134G8.2 APOA5 CHRNA9 WT1 OR52E6 IL9 BDKRB1 SLC20A1 TMEM158 ALOXE3 MARCHF10 ADGRF4 SOAT2 IFNNP SEMA7A MTND4LP22 SH3KBP1
PTPN9 TSPAN13 TMEM233 RAB3A CYP2S1 TUBAL3 ULBP2 HS6ST3 TAGLN3 ODC1 FXYD5 DRP2 SUSD4 RP11-73M18.2 FBXL21P SHISAL2B MAP7D2 AMMECR1LP1 SERPINA9 RPSAP70 HMGB3P32 SLC35C1 SLC66A1LP GRIN2D SERPIND1
RP11-123G9.1 CSF3 ANXA5 IL1B PEX19 AC092570.4 FUCA2 MAGEE1 FCRLB ELOCP24 ERGIC1 PSME3 USB1 RP4-673D20.6 AC010091.1 GSTO1 NCLN ASB1 SIGMAR1 MSRB1P1 CXCL1 SRPRA ZDHHC5 CAP1 RP11-8H2.1
LHX2 SLAMF9 TEX261 SPATA9 CDCP1 TBX3 NT5C1B EFL1P1 TRPV2 C6orf58 ELOVL1 TIMP1 SH3BP5L RTL9 RTL4 BCRP5 AC087762.1 MEDAG FAM180A S100A11 FOXD1 HOXC5 SRXN1 MYADM TUBB2A
DDX43P3 RTN4 RRAS2 GALNT12 GMNC RAB7A ADIPOR1 MUC13 CLEC11A PRSS3 CORO2B GPAT4 STEAP3 GUCY2F SELENOT EMP3 ACTBL2 RSPO4 RIN1 AC037482.2 ZNF444P1 TPBG WDR1 PGRMC1 MLX
SPRYD3 TRBV29-1 RGS4 PPM1AP1 LTO1P1 TRIM10 GFPT2 HAS2 RAC2 IGHV1OR15-6 LIF UBE2Z GATA4 NRBP1 ARF3 ANXA7 FGF5 PAPSS2 POGLUT2 SACK1G POPDC3 CGB5 SLC7A1 SEC61A1 BMP2
ADAM21P1 DRAP1 TMEM9B SLC9B2 PCYT1A SMAGP AL034550.1 CBR1 FERMT1 DCTD MMP14 CH17-472G23.1 HCG4 AL590763.16 ITPRIP BRD7P6 CD300C RNF4 C12orf75 AC012512.1 CKAP4 NCEH1 TSLIG3A TAAR1 COL22A1
PSG4 IL17RA PSMD2 CCIN AFP RPL21P133 KLHL21 AP2M1 MED15P5 XPO6 ANTXR2 RP11-673E1.3 RMDN3 PF4 EXT2 HOXC4 FOLR3 LRRC38 TRBV8-2 ATP6V1E1 SEC14L2 EMC7 RAB3B YKT6 CAPN1
MAP1LC3P SH3BGRL3 CCDC89 TPRG1L PLA2G4A PERP RFX8 RRAGA CORO1C AMACR RP11-1365D11.1 MCFD2 NOL6 HIGD1A DRGX WSB2 TP53TG3D LCE3D QDPR RP11-372E1.7 LLNLR-271C9.1 PLEKHN1 KRABD1 RGMB CST9L
MESTP3 KCTD10 TGFBI CYB5R2 ADK CAPZB GLYATL1 DCBLD2 GYS1 AC068831.12 PGAM1 SLC35F3 ATP6V1D TNFRSF12A ATXN10 CAMK1G MARVELD1 NSF RBM11P1 SRM CNIH3 XDH PI4K2A RP11-404P21.9 GDI1
RP1-52J10.9 M1AP POFUT1 SMCP GPR87 HAO1 SLC36A1 TRNP1 RP11-317M22.1 CTD-2616J11.11 MAPKAP1 UAP1 RARG CD24 TCTN3 ANKRD52 MIEF1 GBA1 AC005307.3 RP11-404P21.8 PRKCD NAT2 TSG101 VPS25 STATH

Transcription factor: ZNF280A (zinc finger protein 280A)
